# Top 500 upregulated genes in mouse heart with SARS-CoV-2 infection from GEO GSE162113

Organism: Mus musculus
Source: Enrichr library COVID-19 Related Gene Sets 2021
Set type: gene sets from coronavirus studies: infection signatures, host interactors and screen hits
Resource: https://maayanlab.cloud/covid19/

Genes (392):
Rit1, Txnip, Atosa, Mtm1, Arglu1, Casp4, Tmem245, Creb5, Ccp110, Mpeg1, Pla2g7, Cblb, Lair1, Rsad2, Emcn, Nrip1, Gadd45a, Ddx60, Ptp4a1, Usp18, Parp14, Aqp4, Trim21, Nr1d2, Il33,
Mthfd1l, Rigi, Cyth4, Laptm5, Gatm, Slc44a2, Plek, Apbb1ip, Gpcpd1, Mbd1, Eif4ebp1, Ctsc, Dgat2, Csf1, Asxl2, Myo1f, Tlr8, Samhd1, Abcc1, Glipr1, Smc4, Lmod3, Fam76b, Cln6, Rffl,
Sv2a, Per2, Ly86, Vsir, Tcf15, Pik3ip1, Slc25a22, Lsp1, Frem2, Sqstm1, Dsg2, Hck, Ifit2, Tapbp, Myom2, Rab20, Il18bp, Snx10, Mx1, Zbtb25, Angptl2, Ly6e, Tmem140, Gbp4, Acvr1b,
Rap1b, Gla, Pdk4, Etfbkmt, Art1, Vwa5a, Nfic, Ifitm3, Tspan4, Trim25, Prkg1, Stat2, Dhrs3, Clec5a, Clec7a, Eif2ak2, Aoah, Sorbs1, Fbxl20, Bmp6, Themis2, Gnptab, Slamf9, Cirbp, Ppat,
Shc3, Abca1, Cyb561, Ncf1, Trim14, Irf9, Gbp2, Samd5, Casp12, Slc20a2, Ciart, Ush1c, Tifab, Ch25h, Mmrn2, Tap1, Snx2, Spata6, Pcolce2, Fgl2, Hlf, Rnf213, Crebrf, Corin, Uvssa,
Klhl24, Tmtc1, Gbp6, Isg15, C1qc, Gpam, Stk35, Mx2, Ttc33, C1qtnf9, Il10ra, Parp9, Art3, Slc12a4, Nampt, Pfkfb3, Cry2, Siglec1, Tnxb, Chac1, Iffo1, Lepr, Tcirg1, Cxcl10, Adat2,
Rhobtb1, Mical1, Cd68, Bcl2l11, Tef, Sdc3, Ptger4, Ctss, Uba7, Irak4, Gulp1, Tnfsf10, Kdm6a, Irf1, Serinc3, Shisa5, Pabpc1, Cdh4, Isg20, Lrrn4cl, Filip1, Jak1, Timd4, Myo5a, Cpeb3,
Pcdh7, Cd180, Adar, Dock11, Lgi4, Cpt1a, Pycard, Tm6sf1, Parp10, Ddc, Lnpep, Glce, Hcls1, Itgb2, Hexb, Tlr9, Tbc1d15, Fus, Nlrc5, Slc25a33, Fnip1, Nudt13, Milr1, Ifit1, Ift46,
Tbxas1, Ifi30, Hpgds, Lyn, Ginm1, Ankfy1, Adgrf5, Dock2, Cybb, Arhgap32, Ift70b, Irak3, Cd86, Zc3h6, Myoz2, Usp53, Pld4, Fabp4, Trim24, Zc3hav1, Rnasel, Fkbp10, Scn7a, Ifih1, Sp100,
Adamtsl3, Plin3, Xrn2, Qsox2, Rbl2, Arhgef3, Tmem88, Aldh9a1, Xylt2, Cd274, Cobll1, Hdac4, Helz2, Ncf4, Synj2, F3, Kcne1, Ifi35, Ap3b1, Aox1, Ankrd12, Mknk2, Pdp2, Ercc6l, Ucp3,
Alox5ap, Pdzrn3, Zbtb22, Cngb3, Ccdc88b, Cys1, Samd9l, Rab7b, Cntrl, Hivep3, Rsad1, Gclm, C1qtnf7, Slc22a5, Scarb2, Tmem86a, Prrg4, Lgals3bp, Intu, Cpeb1, Fam76a, Bmp4, Srgn, Trim56, Mkrn1,
Dck, Pik3cg, Gbp5, Arhgap15, Rnf115, Bhlhe41, Parp12, Pde1c, Actr3b, Srsf11, Oas2, Ankrd16, Ube2g1, Tmed5, Ptch1, Htra4, Coq10b, Ube2l6, Xaf1, Arhgap30, Psmb8, Mtbp, Trim63, Ebi3, Dnajb9,
Lonrf1, Cd200, Efhd2, Tfdp2, Cygb, Ifi44, Dbp, Ccr5, Rtp4, Tmem71, Tlr7, Oas3, Tbc1d5, Hnrnpdl, Ogfr, Herc6, Synpo, Gbp7, Podn, Eef2k, Npc1, Rab34, Epsti1, Unc93b1, Ifit3,
Hs3st1, C1qb, Herpud1, Il21r, Mlf1, Ptprc, Xrn1, Usp54, Ikzf1, Slc6a6, Lrrc25, Nsun3, Trpm7, Stat1, Kcnj2, Glul, Bst2, Zbp1, Reck, Gbp3, Tgfbr2, Lima1, Dhx58, Helb, Alpk1,
Tor3a, Eif5a2, Pml, Pik3cd, Stum, C1qa, Ramp1, Nabp1, Jak2, Myc, Mid1ip1, Dgke, Tnik, Dtx3l, Armcx3, Cd47, Plscr2, Stx12, Slc46a3, Ankrd1, Tmem106a, Slc1a3, Rere, Tsga10, Usp2,
Slc30a1, Cmpk2, Irf7, Psmb9, Cpd, Axl, Slco5a1, Itga4, Bbs9, Dzip1l, Per3, Ddr1, Wnk4, Cyp26b1, Sp110, Tacc2, Fmr1

Study: GSE162113
